Organism: Xenopus tropicalis
Source: Gene Ontology annotations
Aspect: biological process
Evidence codes: IBA biological aspect of ancestor; IMP mutant phenotype

Genes annotated directly (2):
- eomes (eomesodermin): involved in, IBA
- tcf3 (transcription factor 3): acts upstream of or within, IMP PMID:21828274

GO term: endodermal cell fate specification
The cell fate determination process that results in a cell becoming capable of differentiating autonomously into an endoderm cell in an environment that is neutral with respect to the developmental pathway; upon specification, the cell fate can be reversed.
Identifier: GO:0001714
Synonyms: endoderm cell fate specification
Parent terms: is a cell fate specification; part of endodermal cell fate commitment
